Phenotype: larval mesothoracic segment
Species: Drosophila melanogaster
Database: FlyBase phenotype annotations (phenotypic class, or the anatomical structure affected)
Description: Any mesothoracic segment of the larva.
Identifier: FBbt:00001744
Parent terms: is a mesothoracic segment; is a larval thoracic segment
Child terms with annotated genes: wing disc (298); mesothoracic leg disc (13); larval mesothoracic intersegmental nerve (1); larval mesothoracic segmental nerve (1); larval mesothoracic sensillum (2); mesothoracic dorsal trichome (1); mesothoracic ventral denticle belt (21); larval mesothoracic dorsal sensory cluster (5); larval mesothoracic lateral sensory cluster (1); larval mesothoracic ventral sensory cluster group (1); hypodermal muscle of mesothorax (9)
Further genes annotated only to more specific terms: 324

Genes whose perturbation gives this phenotype (11):
- hb (hunchback): hb<8> PMID:9376318
- hry (hairy): hry<41> PMID:17246301
- Kr (Kruppel): Kr<unspecified>
- nub (nubbin): nub<hs.PC> PMID:8518192
- Pcl (Polycomblike): Pcl<1> (germline clone)
- Sce (Sex combs extra): Sce<1> (germline clone)
- Scm (Sex comb on midleg): Scm<1> (germline clone); Scm<D2> PMID:2511424
- Scr (Sex combs reduced): Scr<hs.PP> PMID:9362475; Scr<hs.PP> PMID:10322642; Scr<hs.PG> PMID:8095481; 1 more
- sxc (super sex combs): sxc<1>
- tsh (teashirt): tsh<R6> PMID:9431813
- Ubx (Ultrabithorax): Ubx<hs.PG> (heat sensitive) PMID:1687461
